Gene set: ANKRD44
Species: Homo sapiens
Database: Harmonizome dataset Pathway Commons Protein-Protein Interactions
Description: ankyrin repeat domain 44.  (NCBI Entrez Gene Database, 91526)
Link: http://www.ncbi.nlm.nih.gov/gene/91526
Set type: interacting protein
Association: protein-protein associations from low-throughput or high-throughput protein-protein interaction data
Measurement: association by data aggregation

Genes (114):
ABRAXAS2, ACACB, ACAD11, ACSL3, AIP, ALDH3A2, AMOT, ANKRD28, ANKRD52, APC, ARHGEF2, AURKA, BICD1, BICD2, BORA, BRCA1, BTN1A1, C2CD5, CACYBP, CEP192, CEP97, CNOT1, CNOT10, DCTPP1, DNAAF10,
DNAJB1, DNAJC11, DOCK6, DOCK8, DPCD, DST, ECH1, ELP1, ENTR1, EPS8, ERLIN2, FABP3, FAM193A, FBF1, GTF3C3, GTF3C4, HACL2, HADHA, HADHB, HECTD1, HSPA4, IGBP1, IPO11, KNTC1, KRI1,
LATS1, LATS2, LPL, LRCH1, LRCH2, LRCH3, MAGED1, MOB1A, MOB2, MTMR3, NEK4, NFATC4, NOTCH2, NUDC, OSBPL6, PDCD2, PFDN2, PFDN5, PFDN6, PLEKHG1, PLK1, PPP1R9A, PPP1R9B, PPP6C, PPP6R1,
PPP6R2, PPP6R3, PRKDC, PTHLH, PTPN14, RAD21, RASSF5, RASSF8, RCN2, RGPD4, RUVBL2, SAV1, SEC16A, SGPL1, SH3GLB2, SHKBP1, SLX4IP, SMC1A, SMC3, SNX18, SPAG9, SRPRA, SRPRB, SRPX, STK3,
STK38L, STK4, TBK1, TBKBP1, TIPRL, TMF1, TRIM41, TTC1, TTF2, TUBB6, UBR5, USP10, USP6, WDCP
